Organism: Drosophila melanogaster
Source: Alliance of Genome Resources curated wild-type expression

Genes expressed here (65):
- Fbxl7 (F-box and leucine-rich repeat protein 7): (embryonic stage 5, RNA in situ); (embryonic stage 4, RNA in situ); 1 more
- CG43800 (uncharacterized protein): (embryonic stage 6, RNA in situ); (embryonic stage 4, RNA in situ); 1 more
- gt (giant): (embryonic stage 6, RNA in situ); (embryonic stage 5, RNA in situ); 1 more
- Egfr (Epidermal growth factor receptor): (embryonic stage 6, RNA in situ); (embryonic stage 4, RNA in situ); 1 more
- fok (fledgling of Klp38B): (embryonic stage 5, RNA in situ); (embryonic stage 4, RNA in situ); 1 more
- fd19B (forkhead domain 19B): (embryonic stage 4, RNA in situ); (embryonic stage 5, RNA in situ); 1 more
- Pfrx (6-phosphofructo-2-kinase): (embryonic stage 5, RNA in situ); (embryonic stage 6, RNA in situ); 1 more
- tkv (thickveins): (embryonic stage 6, RNA in situ); (embryonic stage 4, RNA in situ); 1 more
- Aldh (Aldehyde dehydrogenase): (embryonic stage 4, RNA in situ); (embryonic stage 6, RNA in situ); 1 more
- CG2865 (uncharacterized protein): (embryonic stage 4, RNA in situ); (embryonic stage 6, RNA in situ); 1 more
- TfIIFalpha (Transcription factor IIFalpha): (embryonic stage 5, RNA in situ); (embryonic stage 4, RNA in situ); 1 more
- numb (numb): (embryonic stage 4, RNA in situ); (embryonic stage 5, RNA in situ); 1 more
- Diap1 (Death-associated inhibitor of apoptosis 1): (embryonic stage 4, RNA in situ); (embryonic stage 5, RNA in situ); 1 more
- insc (inscuteable): (embryonic stage 6, RNA in situ); (embryonic stage 4, RNA in situ); 1 more
- Gbs-70E (Glycogen binding subunit 70E): (embryonic stage 4, RNA in situ); (embryonic stage 5, RNA in situ); 1 more
- CG10479 (uncharacterized protein): (embryonic stage 5, RNA in situ); (embryonic stage 4, RNA in situ); 1 more
- CG32982 (uncharacterized protein): (embryonic stage 6, RNA in situ); (embryonic stage 4, RNA in situ); 1 more
- Cyp310a1 (Cytochrome P450 310a1): (embryonic stage 6, RNA in situ); (embryonic stage 5, RNA in situ) PMID:19289821; 6 more
- gcm2 (gcm2): (embryonic stage 6, RNA in situ); (embryonic stage 5, RNA in situ); 1 more
- CG12730 (uncharacterized protein): (embryonic stage 6, RNA in situ); (embryonic stage 5, RNA in situ); 1 more
- CG13912 (uncharacterized protein): (embryonic stage 5, RNA in situ); (embryonic stage 6, RNA in situ); 1 more
- Rab8 (Rab8): (embryonic stage 6, RNA in situ); (embryonic stage 5, RNA in situ); 1 more
- CG6398 (uncharacterized protein): (embryonic stage 4, RNA in situ); (embryonic stage 5, RNA in situ); 1 more
- Ilp4 (Insulin-like peptide 4): (embryonic stage 4, RNA in situ); (embryonic stage 6, RNA in situ); 1 more
- chif (chiffon): (embryonic stage 5, RNA in situ); (embryonic stage 6, RNA in situ); 1 more
- CG15628 (uncharacterized protein): (embryonic stage 5, RNA in situ); (embryonic stage 6, RNA in situ); 1 more
- aos (argos): (embryonic stage 6, RNA in situ); (embryonic stage 5, RNA in situ); 1 more
- Mdr49 (Multi drug resistance 49): (embryonic stage 4, RNA in situ); (embryonic stage 5, RNA in situ); 1 more
- CBP (sarcoplasmic calcium-binding protein): (embryonic stage 4, RNA in situ); (embryonic stage 5, RNA in situ); 1 more
- Mes2 (Mesoderm-expressed 2): (embryonic stage 6, RNA in situ); (embryonic stage 5, RNA in situ); 1 more
- vvl (ventral veins lacking): (embryonic stage 5, RNA in situ); (embryonic stage 4, RNA in situ); 1 more
- Xpc (Xeroderma pigmentosum, complementation group C): (embryonic stage 5, RNA in situ); (embryonic stage 4, RNA in situ); 1 more
- Alp1 (Alkaline phosphatase 1): (embryonic stage 6, RNA in situ); (embryonic stage 5, RNA in situ); 1 more
- gcm (glial cells missing): (embryonic stage 6, RNA in situ); (embryonic stage 5, RNA in situ); 1 more
- CR18166 (pseudo): (embryonic stage 5, RNA in situ); (embryonic stage 4, RNA in situ); 1 more
- grim (grim): (embryonic stage 5, RNA in situ); (embryonic stage 6, RNA in situ); 1 more
- Myc (Myc): (embryonic stage 5, RNA in situ); (embryonic stage 4, RNA in situ); 1 more
- kni (knirps): (embryonic stage 4, RNA in situ); (embryonic stage 5, RNA in situ); 1 more
- gukh (GUK-holder): (embryonic stage 5, RNA in situ); (embryonic stage 6, RNA in situ); 1 more
- how (held out wings): (embryonic stage 4, RNA in situ); (embryonic stage 6, RNA in situ); 1 more
- ktub (king tubby): (embryonic stage 4, RNA in situ); (embryonic stage 5, RNA in situ); 1 more
- CG3036 (uncharacterized protein): (embryonic stage 4, RNA in situ); (embryonic stage 6, RNA in situ); 1 more
- Septin5 (Septin 5): (embryonic stage 6, RNA in situ); (embryonic stage 4, RNA in situ); 1 more
- RhoL (Rho-like): (embryonic stage 5, RNA in situ); (embryonic stage 4, RNA in situ); 1 more
- chn (charlatan): (embryonic stage 5, RNA in situ); (embryonic stage 6, RNA in situ); 1 more
- CG31909 (uncharacterized protein): (embryonic stage 6, RNA in situ); (embryonic stage 5, RNA in situ); 1 more
- Pka-C3 (Protein kinase, cAMP-dependent, catalytic subunit 3): (embryonic stage 4, RNA in situ); (embryonic stage 5, RNA in situ); 1 more
- Asph (Aspartyl beta-hydroxylase): (embryonic stage 4, RNA in situ); (embryonic stage 5, RNA in situ); 1 more
- GEFmeso (Guanine nucleotide exchange factor in mesoderm): (embryonic stage 6, RNA in situ); (embryonic stage 5, RNA in situ); 1 more
- MESR3 (Misexpression suppressor of ras 3): (embryonic stage 4, RNA in situ); (embryonic stage 5, RNA in situ); 1 more
- atos (atossa): (embryonic stage 4, RNA in situ); (embryonic stage 6, RNA in situ); 1 more
- wgn (wengen): (embryonic stage 6, RNA in situ); (embryonic stage 4, RNA in situ); 1 more
- slim (scruin like at the midline): (embryonic stage 4, RNA in situ); (embryonic stage 6, RNA in situ); 1 more
- kn (knot): (embryonic stage 6, RNA in situ); (embryonic stage 5, RNA in situ); 1 more
- l(3)neo38 (lethal (3) neo38): (embryonic stage 6, RNA in situ); (embryonic stage 4, RNA in situ); 1 more
- knrl (knirps-like): (embryonic stage 4, RNA in situ); (embryonic stage 6, RNA in situ); 1 more
- path (pathetic): (embryonic stage 5, RNA in situ); (embryonic stage 6, RNA in situ); 1 more
- wntD (wnt inhibitor of Dorsal): (embryonic stage 6, RNA in situ); (embryonic stage 5, RNA in situ); 1 more
- zfh1 (Zn finger homeodomain 1): (embryonic stage 6, RNA in situ); (embryonic stage 4, RNA in situ); 1 more
- shep (alan shepard): (embryonic stage 5, RNA in situ); (embryonic stage 6, RNA in situ); 1 more
- Septin2 (Septin 2): (embryonic stage 4, RNA in situ); (embryonic stage 6, RNA in situ); 1 more
- stumps (stumps): (embryonic stage 6, RNA in situ); (embryonic stage 4, RNA in situ); 1 more
- tmod (tropomodulin): (embryonic stage 6, RNA in situ); (embryonic stage 4, RNA in situ); 1 more
- CG12177 (uncharacterized protein): (embryonic stage 5, RNA in situ); (embryonic stage 6, RNA in situ); 1 more
- net (net): (embryonic stage 4, RNA in situ); (embryonic stage 6, RNA in situ); 1 more

Structure: head mesoderm anlage
A(n) anlage that develops into some head mesoderm.
Identifier: FBbt:00005548
Parent terms: is a developing embryonic structure; is a anlage; part of mesoderm anlage
